# Mental retardation X-linked dysmorphism

Organism: Homo sapiens
Source: Enrichr library Rare Diseases AutoRIF ARCHS4 Predictions
Set type: genes associated with a disease
Resource: https://amp.pharm.mssm.edu/geneshot/

Genes (200):
KCNQ2, NLGN2, DLG2, PIANP, SNAP25, DLG4, CLIP2, SLC12A5, TNPO2, PACSIN1, FAM168A, PPFIA3, STX1B, KALRN, SYN2, TMEM151B, GDI1, DNAJC6, SYT11, CPLX2, NDRG4, AFF4, MYO5A, RAB3A, NCS1,
HPCAL4, ATP1A3, NAPB, SYT1, DYNC1LI2, CORO2B, DNM1, SLC1A2, APP, GABBR1, DYNC1H1, SLC17A7, CALM3, MAP4, ARHGAP21, PHYHIP, ADGRB2, NDFIP1, SPTAN1, PTPN11, MPRIP, AP2B1, NYAP1, CADM3, SCN2A,
AGAP1, KIF3C, EIF4G3, CKAP5, B4GALNT4, TMOD2, TPPP, MTURN, USP22, ARNT2, SHC3, PDZD4, RP5-1187M17.10, SPTBN1, KLC2, RAB6B, JPH3, PRRC2B, GRIN1, MAPT, ZBTB18, ADCY1, KIF1B, GNB1, HIPK2,
SLC25A23, ENC1, ZFYVE9, ARHGEF25, CAMSAP2, RIMS3, PANK3, CLTC, DAB2IP, HUWE1, CELF3, FAIM2, SLC8A2, FAM131B, GNAO1, PTPRS, NEO1, CELSR2, FBXL16, WNK1, HCN2, MGAT5B, CDC42BPB, APBA1, MAPK8IP2,
LONRF2, SPTBN2, MTSS2, THRA, APLP1, GALNT17, SLC22A17, RTN4, MAP1A, CACNG7, NFASC, CLASP2, CTNND2, SCRN1, MAPRE3, EPB41L1, BRSK1, SPTBN4, QKI, SNPH, PKP4, YWHAH, ATP9A, PPP2R2C, SLC6A17,
PRPF8, OLFM1, KCNJ9, DCLK1, SNAP91, ADAM22, MTCL2, CLSTN3, WDFY3, SV2A, UNC13A, ARPP19, SULT4A1, LMTK3, PJA2, PSD3, SPAG9, KIF5A, MAP2, B3GAT1, BSN, ARHGAP35, AKAP11, CAMK2A, GTF2IP4,
PTPRD, DOCK3, STXBP1, FAM168B, HECTD4, CAMSAP1, RBFOX2, ADGRL1, ARF3, LMTK2, SYP, ATP6V0A1, FMNL2, DYNLL2, NPTXR, ATP2B2, SEPTIN3, KCNA2, KIF1A, TMEM59L, SORT1, ZNF664, CADM4, NCAM1, PPP3R1,
CLIP3, NCDN, ANK2, CHN1, MEGF8, SEPTIN5, PAFAH1B1, NCKAP1, ASPNAT, NRXN2, PREPL, DCTN1, CTIF, DLGAP1, MAPK8IP1, SREBF2, SYN1, SCAMP5, DIRAS1, NSG2, ADAM11, ATN1, YWHAG, GSK3B, ATRN
